Organism: Canis lupus familiaris
Source: Gene Ontology annotations
Aspect: biological process
Evidence codes: IEA electronic annotation

Genes annotated directly (1):
- RPS3 (ribosomal protein S3): involved in, IEA

GO term: positive regulation of base-excision repair
Any process that activates or increases the frequency, rate or extent of base-excision repair.
Identifier: GO:1905053
Synonyms: positive regulation of BER; up regulation of base-excision repair; up regulation of BER; up-regulation of base-excision repair; up-regulation of BER; upregulation of base-excision repair
Parent terms: is a positive regulation of DNA repair; is a regulation of base-excision repair
Regulates: positively regulates base-excision repair
